Organism: Homo sapiens
Source: Harmonizome dataset HPO Gene-Disease Associations
Set type: phenotype
Association: gene-phenotype associations by mapping disease genes to disease phenotypes
Measurement: association by data aggregation

Genes (91):
MT-TH SLC26A3 PEX16 MAP3K1 NR0B1 VANGL2 KCNJ10 PEX11B CDKN1A MT-TF PEX12 MT-TQ OCRL AIRE PEX13 SIX6 MT-ND4 CYP11B1 PCSK1 MT-ND5 GLI3 AAAS SCNN1G RBM28 MT-CO3
SCNN1B MEN1 CDKN2C MT-TW BSND NR5A1 BMP4 PEX3 MCM4 LHX4 HSD17B4 PEX26 CDKN1B NDN SNRPN MT-CO2 CLCNKB GNAS CLCNKA MT-ND6 MT-TS2 GMPPA MT-ND1 GIP MT-TS1
VAMP7 HBB PEX5 PEX14 RET SCNN1A PEX2 HSD11B2 NR3C2 PRKAR1A CDKN2B PRKACA KCNJ5 WASHC5 PROP1 MTHFR CCDC22 PDE11A TCTN3 GK KCNJ1 WWOX PEX1 ARMC5 CRH
WT1 SRY CYP11B2 SLC12A1 ABCD1 NFKB2 PDE8B HESX1 PEX10 GATA4 PEX19 MT-TL1 MT-CO1 PEX6 TNXB CYP11A1

Gene list: abnormality of adrenal physiology
A functional abnormality of the adrenal glands. (Human Phenotype Ontology, HP_0011733)
Link: http://compbio.charite.de/hpoweb/showterm?id=HP:0011733
